Organism: Homo sapiens
Source: Harmonizome dataset HMDB Metabolites of Enzymes
Set type: metabolite
Association: protein-metabolite associations by manual literature curation
Measurement: association by literature curation

Genes (34):
CES1, LPL, DGAT2, MGLL, CEL, LIPC, CPT1A, DGAT1, P4HB, PNPLA4, MOGAT1, LIPG, LIPA, SLC27A1, APOA4, CPT1B, MOGAT3, CPT2, LIPF, LIPE, MTTP, APOA1, APOE, CD36, PNLIPRP2,
CETP, PNPLA3, APOC3, PLB1, APOA5, APOB, MOGAT2, PNLIPRP1, PNLIP

Gene set: TG(22:2(13Z,16Z)/20:4(8Z,11Z,14Z,17Z)/20:4(8Z,11Z,14Z,17Z))
Link: http://www.hmdb.ca/metabolites/HMDB54596
